Organism: Homo sapiens
Source: Gene Ontology annotations
Aspect: biological process
Evidence codes: IBA biological aspect of ancestor; IEA electronic annotation; IMP mutant phenotype; ISS sequence or structural similarity

Genes annotated directly (5):
- HNRNPD (heterogeneous nuclear ribonucleoprotein D): acts upstream of, ISS
- NABP2 (nucleic acid binding protein 2): involved in, IMP PMID:25589350; IEA
- RTEL1 (regulator of telomere elongation helicase 1): involved in, IMP PMID:23959892
- TNKS (tankyrase): involved in, IMP PMID:25939383; IBA; IEA
- TNKS2 (tankyrase 2): involved in, IMP PMID:25939383; IBA; IEA

GO term: positive regulation of telomere capping
Any process that activates or increases the frequency, rate or extent of telomere capping.
Identifier: GO:1904355
Synonyms: positive regulation of telomere end protection; up regulation of telomere capping; up regulation of telomere end protection; up-regulation of telomere capping; up-regulation of telomere end protection; upregulation of telomere capping
Parent terms: is a positive regulation of telomere maintenance; is a regulation of telomere capping
Regulates: positively regulates telomere capping
